Disease: bladder squamous cell carcinoma
Species: Xenopus laevis
Database: Alliance of Genome Resources disease annotations
Description: A carcinoma of bladder that is manifested in squamous cells of the bladder.
Identifier: DOID:3742
Parent terms: is a squamous cell carcinoma; is a bladder carcinoma
Evidence codes: IEA electronic annotation

Associated genes (2):
- pten.L (phosphatase and tensin homolog L homeolog): marker via orthology, IEA based on PTEN (Hsa)
- pten.S (phosphatase and tensin homolog S homeolog): marker via orthology, IEA based on PTEN (Hsa)
